Organism: Homo sapiens
Source: Enrichr library PFOCR Pathways 2023
Set type: genes read from a pathway figure of a published paper
Resource: https://pfocr.wikipathways.org/

Genes (26):
CCL3, IRAK4, MAFB, CUL1, AK1, TLR9, IGF1R, MEF2C, STAT1, PKNOX1, STAT3, MYC, FOXO1, NLRP3, NFAT5, TRAF6, TAB1, TLR4, IRAK1, SEPTIN6, TAB2, RASA1, STMN1, STAT5A, REL,
MYD88

Gene list: PMC6441621 F1
Study: PMC6441621
